Organism: Homo sapiens
Source: Enrichr library Rare Diseases AutoRIF Gene Lists
Set type: genes associated with a disease
Resource: https://amp.pharm.mssm.edu/geneshot/

Genes (108):
- AFP (alpha fetoprotein)
- AHR (aryl hydrocarbon receptor)
- ANG (angiogenin)
- APC (APC regulator of Wnt signaling pathway)
- ASL (argininosuccinate lyase)
- BAD (BCL2 associated agonist of cell death)
- BAX (BCL2 associated X, apoptosis regulator)
- BCL2 (BCL2 apoptosis regulator)
- BIRC5 (baculoviral IAP repeat containing 5)
- CAD (carbamoyl-phosphate synthetase 2, aspartate transcarbamylase, and dihydroorotase)
- CADM1 (cell adhesion molecule 1)
- CASP3 (caspase 3)
- CASP8 (caspase 8)
- CCK (cholecystokinin)
- CCL2 (C-C motif chemokine ligand 2)
- CCNA1 (cyclin A1)
- CCNB1 (cyclin B1)
- CCND1 (cyclin D1)
- CCR2 (C-C motif chemokine receptor 2)
- CCS (copper chaperone for superoxide dismutase)
- CD1A (CD1a molecule)
- CD34 (CD34 molecule)
- CD4 (CD4 molecule)
- CD44 (CD44 molecule (IN blood group))
- CD68 (CD68 molecule)
- CD86 (CD86 molecule)
- CDH1 (cadherin 1)
- CDKN1A (cyclin dependent kinase inhibitor 1A)
- CDKN1B (cyclin dependent kinase inhibitor 1B)
- CDKN2A (cyclin dependent kinase inhibitor 2A)
- CEACAM5 (CEA cell adhesion molecule 5)
- CKAP4 (cytoskeleton associated protein 4)
- CPO (carboxypeptidase O)
- CTNNB1 (catenin beta 1)
- DAPK1 (death associated protein kinase 1)
- DAPK2 (death associated protein kinase 2)
- EGF (epidermal growth factor)
- EGFR (epidermal growth factor receptor)
- EPB41L3 (erythrocyte membrane protein band 4.1 like 3)
- EPCAM (epithelial cell adhesion molecule)
- ERBB2 (erb-b2 receptor tyrosine kinase 2)
- FAS (Fas cell surface death receptor)
- FHIT (fragile histidine triad diadenosine triphosphatase)
- FOXP3 (forkhead box P3)
- GAN (gigaxonin)
- GAPDH (glyceraldehyde-3-phosphate dehydrogenase)
- GP5 (glycoprotein V platelet)
- GP6 (glycoprotein VI platelet)
- GSTP1 (glutathione S-transferase pi 1)
- HAL (histidine ammonia-lyase)
- HIC1 (HIC ZBTB transcriptional repressor 1)
- HLA-A (major histocompatibility complex, class I, A)
- HLA-B (major histocompatibility complex, class I, B)
- HLA-DQB1 (major histocompatibility complex, class II, DQ beta 1)
- HLA-DRB1 (major histocompatibility complex, class II, DR beta 1)
- HLA-G (major histocompatibility complex, class I, G)
- HP (haptoglobin)
- IFNG (interferon gamma)
- IGFBP3 (insulin like growth factor binding protein 3)
- IL10 (interleukin 10)
- JAM3 (junctional adhesion molecule 3)
- KIT (KIT proto-oncogene, receptor tyrosine kinase)
- KY (kyphoscoliosis peptidase)
- LBP (lipopolysaccharide binding protein)
- LCT (lactase)
- LIPA (lipase A, lysosomal acid type)
- MAL (mal, T cell differentiation protein (MAL blood group))
- MARCO (macrophage receptor with collagenous structure)
- MCM2 (minichromosome maintenance complex component 2)
- MCM5 (minichromosome maintenance complex component 5)
- MGMT (O-6-methylguanine-DNA methyltransferase)
- MIB1 (MIB E3 ubiquitin protein ligase 1)
- MICA (MHC class I polypeptide-related sequence A)
- MKI67 (marker of proliferation Ki-67)
- MLH1 (mutL homolog 1)
- MSC (musculin)
- MTHFR (methylenetetrahydrofolate reductase)
- MVD (mevalonate diphosphate decarboxylase)
- MYC (MYC proto-oncogene, bHLH transcription factor)
- NODAL (nodal growth differentiation factor)
- OSCAR (osteoclast associated Ig-like receptor)
- PAPPA (pappalysin 1)
- PAX1 (paired box 1)
- PCNA (proliferating cell nuclear antigen)
- POR (cytochrome p450 oxidoreductase)
- PREP (prolyl endopeptidase)
- PTEN (phosphatase and tensin homolog)
- PTGS2 (prostaglandin-endoperoxide synthase 2)
- PVR (PVR cell adhesion molecule)
- RARB (retinoic acid receptor beta)
- RASSF1 (Ras association domain family member 1)
- REN (renin)
- RHO (rhodopsin)
- SLC2A1 (solute carrier family 2 member 1)
- SOX1 (SRY-box transcription factor 1)
- SOX2 (SRY-box transcription factor 2)
- STAT3 (signal transducer and activator of transcription 3)
- TAFA4 (TAFA chemokine like family member 4)
- TAP1 (transporter 1, ATP binding cassette subfamily B member)
- TERT (telomerase reverse transcriptase)
- TGFB1 (transforming growth factor beta 1)
- TLR4 (toll like receptor 4)
- TNF (tumor necrosis factor)
- TOP2A (DNA topoisomerase II alpha)
- TP53 (tumor protein p53)
- TP63 (tumor protein p63)
- VEGFA (vascular endothelial growth factor A)
- VEGFC (vascular endothelial growth factor C)

Gene set: Cervical intraepithelial neoplasia
